GO term: calcium activated phosphatidylcholine scrambling
Species: Sus scrofa
Database: Gene Ontology annotations
Description: The movement of a population of phosphatidylcholine molecules from one leaflet of the plasma membrane bilayer to the opposite leaflet as a result of a calcium stimulus.
Identifier: GO:0061590
Parent terms: is a calcium activated phospholipid scrambling
Aspect: biological process
Evidence codes: IEA electronic annotation

Genes annotated directly (1):
- PLSCR4 (phospholipid scramblase 4): involved in, IEA
